Compounds and their targets, Probes & Drugs
Organism: Homo sapiens
Each line gives the genes, then the name.

BRD9 (biochemical pActivity 5.4); BRD4 (biochemical pActivity 4.8) -> PD144888
BRD9 (biochemical pActivity 5.5) -> PD144877
BRD9 (biochemical pActivity 5.9); BPTF (inhibitor; biochemical pActivity 6.58; cellular pActivity 6.67); CECR2 (inhibitor; biochemical pActivity 7.76; cellular pActivity 6.54) -> TP-238
BRD9 (biochemical pActivity 5.98; cellular pActivity 4.5); SMARCA4 (cellular pActivity 4.8); SMARCA2 (cellular pActivity 4.8) -> GSK8573
BRD9 (biochemical pActivity 6.22) -> ent-LP 99
BRD9 (biochemical pActivity 6.62) -> PD145349
BRD9 (biochemical pActivity 6.9); BRD4 (biochemical pActivity 6.7) -> PD144886
BRD9 (biochemical pActivity 7.8); BRD4 (biochemical pActivity 5.6) -> PD144878
BRD9 (biochemical pActivity 7.9); BRD4 (biochemical pActivity 6.1) -> PD144881
BRD9 (biochemical pActivity 7.9); BRD4 (biochemical pActivity 7.3) -> PD144885
BRD9 (biochemical pActivity 8.0); BRD4 (biochemical pActivity 6.3) -> PD144880
BRD9 (biochemical pActivity 8.3) -> CW-3308
BRD9 (cellular pActivity 6.07); BPTF (cellular pActivity 6.84); CECR2 (cellular pActivity 7.62) -> PD215227
BRD9 (cellular pActivity 7.01); BPTF (cellular pActivity 6.8); CECR2 (cellular pActivity 6.31) -> PD215224
BRD9 (cellular pActivity 7.05); BRD7 (cellular pActivity 6.44) -> DBr-1
BRD9 (cellular pActivity 7.08); CRBN (cellular pActivity 8.08) -> PD141251
BRD9 (cellular pActivity 7.2); CECR2 (cellular pActivity 6.65); BPTF (cellular pActivity 7.15) -> PD215225
BRD9 (cellular pActivity 7.25); CRBN (cellular pActivity 8.07) -> PD141252
BRD9 (cellular pActivity 7.32); CRBN (cellular pActivity 7.83) -> PD141248
BRD9 (cellular pActivity 7.36) -> PD141249
BRD9 (cellular pActivity 7.52); CRBN (cellular pActivity 7.7) -> PD141261
BRD9 (cellular pActivity 7.57) -> PD141258
BRD9 (cellular pActivity 7.64) -> PD141256
BRD9 (cellular pActivity 7.68); CECR2 (cellular pActivity 7.28); BPTF (cellular pActivity 7.62) -> PD215630
BRD9 (cellular pActivity 7.81); CRBN (cellular pActivity 7.97) -> PD141254
BRD9 (cellular pActivity 7.87); CRBN (cellular pActivity 7.31) -> PROTAC BRD9 Degrader-1
BRD9 (cellular pActivity 7.94); CRBN (cellular pActivity 7.75) -> PD141255
BRD9 (cellular pActivity 9.0) -> PD173264
BRD9 (cellular pActivity 9.0) -> PD173265
BRD9 (cellular pActivity 9.0) -> PD173266
BRD9 (cellular pActivity 9.0) -> PD173267
BRD9 (cellular pActivity 9.0) -> PROTAC BRD9 Degrader-4
BRD9 (cellular pActivity 9.0) -> PD173270
BRD9 (degrader) -> BRD9-PROTAC-E5
BRD9 (degrader, binding agent; biochemical pActivity 6.98; cellular pActivity 7.05); CRBN (binding agent; biochemical pActivity 7.5; cellular pActivity 6.66) -> dBRD9
BRD9 (inhibitor, antagonist; biochemical pActivity 7.0; cellular pActivity 5.29); BRD7 (inhibitor, antagonist; biochemical pActivity 6.0; cellular pActivity 5.46) -> LP99
BRDT (biochemical pActivity 4.17) -> PD145390
BRDT (biochemical pActivity 5.62); BRD4 (biochemical pActivity 5.92) -> PD145411
BRDT (biochemical pActivity 6.33); BRD4 (biochemical pActivity 6.42) -> PD145399
BRDT (biochemical pActivity 6.35); BRD4 (biochemical pActivity 6.66) -> PD145398
